# dre-miR-126b

Organism: Danio rerio
Source: miRecords validated targets

Validated targets (1):
- pak1 (p21 protein (Cdc42/Rac)-activated kinase 1): PMID 21148433
